Gene set: ADVERSE RESPONSE TO CHEMOTHERAPY (NEUTROPENIA/LEUCOPENIA) (CARBOPLATIN)
Species: Homo sapiens
Database: Enrichr library GWAS Catalog 2025
Set type: genes mapped to variants associated with a trait
Resource: https://www.ebi.ac.uk/gwas

Genes (9):
- AKNAD1 (AKNA domain containing 1)
- ULK3 (unc-51 like kinase 3)
- LRIG1 (leucine rich repeats and immunoglobulin like domains 1)
- CSMD1 (CUB and Sushi multiple domains 1)
- SPEF2 (sperm flagellar and cilia associated 2)
- PRTG (protogenin)
- CRYL1 (crystallin lambda 1)
- CMIP (c-Maf inducing protein)
- FLNB (filamin B)
